Relations of Homo sapiens CPNE6 in curated interaction databases, through Pathway Commons

CPNE6 interacts with AGR2 (IntAct/BioGRID) [PMID 32296183]; AK5 (IntAct/BioGRID) [PMID 16169070]; ANXA6 (IntAct/BioGRID) [PMID 30021884]; ANXA7 (IntAct/BioGRID) [PMID 21900206]; CDKN1A (IntAct/BioGRID) [PMID 21900206]; CPNE4 (IntAct/BioGRID) [PMID 28514442, 33961781]; CSAG2 (IntAct) [PMID 32761762]; CSAG3 (IntAct) [PMID 32761762]; GRB7 (IntAct/BioGRID) [PMID 21900206]; LAMTOR3 (IntAct/BioGRID) [PMID 21900206]; MAPK11 (IntAct/BioGRID) [PMID 21900206]; MCM2 (BioGRID) [PMID 25963833]; MEOX2 (IntAct/BioGRID) [PMID 25416956]; NOTCH3 (BioGRID) [PMID 25356737]; OS9 (HPRD) [PMID 10403379]; PIN1 (IntAct/BioGRID) [PMID 21900206]; SMN1 (IntAct/BioGRID) [PMID 21900206]; SMN2 (IntAct/BioGRID) [PMID 21900206]; TK1 (IntAct/BioGRID) [PMID 21900206]; TTR (IntAct/BioGRID) [PMID 21900206]; ZBTB18 (HPRD) [PMID 16169070].